Organism: Xenopus laevis
Source: Alliance of Genome Resources disease annotations
Evidence codes: IEA electronic annotation

Associated genes (1):
- unc119.L (unc-119 lipid binding chaperone L homeolog): implicated via orthology, IEA based on UNC119 (Hsa)

Disease: immunodeficiency 13
A T cell deficiency characterized by decreased CD4 T-lymphocyte counts that has material basis in heterozygous mutation in the UNC119 gene on chromosome 17q11.2.
Identifier: DOID:0111987
Synonyms: IMD13
Parent terms: is a autosomal dominant disease; is a T cell deficiency
